Organism: Homo sapiens
Source: miEAA, miRPathDB Reactome mature

microRNAs (1):
hsa-miR-145-5p

microRNA set: Defective GALNT3 causes familial hyperphosphatemic tumoral calcinosis (HFTC)
